COMPOUND 30 [PMID: 37057760]
Homo sapiens, Harmonizome dataset DGIdb Drug Targets 2026

Link: https://dgidb.org/results?searchType=drug&searchTerms=COMPOUND 30 [PMID: 37057760]
Set type: drug
Association: protein-drug associations by data aggregation and curation
Measurement: association by data aggregation

Genes (7):
HDAC10 HDAC3 HDAC6 JAK1 TYK2 JAK3 JAK2
